GO term: anterior visceral endoderm cell migration
Species: Mus musculus
Database: Gene Ontology annotations
Description: The orderly movement of an anterior visceral endoderm cell from one site to another.
Identifier: GO:1905070
Parent terms: is a cell migration
Aspect: biological process
Evidence codes: IMP mutant phenotype

Genes annotated directly (1):
- Prickle1 (prickle planar cell polarity protein 1): involved in, IMP PMID:19706528
